# junctional epidermolysis bullosa Herlitz type

Organism: Homo sapiens
Source: Alliance of Genome Resources disease annotations
Evidence codes: IEA electronic annotation

A junctional epidermolysis bullosa characterized by autosomal recessive inheritance of severe blisters and extensive erosions, localized to the skin and mucous membranes, resulting in a failure to thrive and that has material basis in mutations in any 1 of the 3 genes encoding the subunits of laminin-5: LAMA3, LAMB3, and LAMC2. The Herlitz type is more severe than the related non-Herlitz type of junctional epidermolysis bullosa.

Associated genes (3):
- ITGA6 (integrin subunit alpha 6): implicated via orthology, IEA based on Itga6 (Mmu)
- LAMB3 (laminin subunit beta 3): implicated via orthology, IEA based on Lamb3 (Mmu)
- LAMC2 (laminin subunit gamma 2): implicated via orthology, IEA based on Lamc2 (Mmu)

Identifier: DOID:0060737
Synonyms: epidermolysis bullosa junctionalis, Herlitz type; Epidermolysis Bullosa Letali; epidermolysis bullosa letalis; Herlitz-Pearson-type epidermolysis bullosa; JEB-H; JEB-Herlitz type
Parent terms: is a autosomal recessive disease; is a junctional epidermolysis bullosa
